KIFBP (Homo sapiens): relations recorded in curated interaction databases

KIFBP interacts with ACTR1A (BioGRID) [PMID 34079125]; ACTR2 (BioGRID) [PMID 22863883, 34079125]; ACTR3 (BioGRID) [PMID 22863883]; ADNP (BioGRID) [PMID 35831314]; AHCYL1 (BioGRID) [PMID 35831314]; ALDH3B1 (BioGRID) [PMID 33961781]; ANKRD54 (BioGRID) [PMID 35271311]; ANP32B (BioGRID) [PMID 22863883]; ARAF (IntAct/BioGRID) [PMID 25852190, 29777862]; ARID4B (BioGRID) [PMID 35831314]; ARIH1 (BioGRID) [PMID 35831314]; ATG16L1 (BioGRID) [PMID 37689310]; ATXN2 (IntAct/BioGRID/HPRD) [PMID 16713569]; BAIAP2L1 (BioGRID) [PMID 33961781]; BBS1 (IntAct/BioGRID) [PMID 28514442, 33961781]; BCL7B (BioGRID) [PMID 33961781]; BOD1L1 (BioGRID) [PMID 35831314]; CALU (BioGRID) [PMID 22863883]; CAVIN1 (BioGRID) [PMID 35831314]; CCDC89 (IntAct/BioGRID) [PMID 28514442, 33961781]; CDC42 (BioGRID) [PMID 31871319]; CENPA (BioGRID) [PMID 34079125]; CEP76 (IntAct/BioGRID/HPRD) [PMID 16189514]; CFTR (IntAct) [PMID 36012204]; CHIC1 (BioGRID) [PMID 33961781].
KIFBP interacts with CIT (BioGRID) [PMID 31586073]; CLU (IntAct) [PMID 31413325]; COIL (BioGRID) [PMID 34079125]; COPS2 (BioGRID) [PMID 35831314]; COPS3 (BioGRID) [PMID 35831314]; COPS4 (BioGRID) [PMID 35831314]; COPS5 (BioGRID) [PMID 35831314]; COX8A (BioGRID) [PMID 34079125]; DCAF4 (BioGRID) [PMID 37689310]; DCTN1 (IntAct) [PMID 32814053]; DET1 (BioGRID) [PMID 37689310]; DHFR2 (BioGRID) [PMID 34079125]; DHRS13 (IntAct/BioGRID) [PMID 26186194, 28514442, 33961781]; DNAJB1 (BioGRID) [PMID 33961781]; DNAJB13 (BioGRID) [PMID 33957083]; DOK2 (IntAct/BioGRID/HPRD) [PMID 16189514, 31515488]; DOK4 (BioGRID) [PMID 33961781]; DPEP1 (IntAct/BioGRID/HPRD) [PMID 16189514]; EEF1AKMT3 (BioGRID) [PMID 33961781]; EEF1D (BioGRID) [PMID 35831314]; EFL1 (BioGRID) [PMID 22863883]; EFTUD2 (BioGRID) [PMID 35831314]; EIF3J (BioGRID) [PMID 33961781]; EIF3L (BioGRID) [PMID 35831314]; ELP4 (BioGRID) [PMID 33961781].
KIFBP interacts with EPB41L1 (BioGRID) [PMID 33961781]; FAM90A1 (IntAct) [PMID 35016035]; FAS (BioGRID) [PMID 34917906]; FCGRT (BioGRID) [PMID 33961781]; FGFR3 (IntAct/BioGRID) [PMID 35384245]; FHIP1A (IntAct) [PMID 34882091]; FKBP5 (IntAct/BioGRID) [PMID 25036637, 35271311]; FOXQ1 (IntAct/BioGRID) [PMID 25609649]; FSCN1 (BioGRID) [PMID 31298480]; GNB2 (BioGRID) [PMID 37689310]; GNL1 (BioGRID) [PMID 35831314]; GORASP2 (IntAct/BioGRID) [PMID 28514442, 33961781]; GPKOW (BioGRID) [PMID 33961781]; GSTK1 (IntAct/BioGRID) [PMID 17353931]; GTF2F1 (BioGRID) [PMID 35831314]; HADHA (BioGRID) [PMID 35831314]; HBP1 (IntAct/BioGRID/HPRD) [PMID 16713569]; HBS1L (HPRD) [PMID 16189514]; HSCB (IntAct/BioGRID) [PMID 28380382]; ILK (IntAct/BioGRID) [PMID 32707033]; KDM1A (BioGRID) [PMID 34079125]; KIF13A (IntAct/BioGRID) [PMID 28514442, 33961781]; KIF13B (IntAct/BioGRID) [PMID 28514442, 33961781]; KIF14 (IntAct/BioGRID) [PMID 26496610, 28514442, 31586073, 33961781]; KIF15 (IntAct/BioGRID) [PMID 26496610, 28514442, 33961781].
KIFBP interacts with KIF16B (IntAct/BioGRID) [PMID 28514442, 33961781]; KIF18A (IntAct/BioGRID) [PMID 26496610, 28514442, 33961781]; KIF18B (IntAct/BioGRID) [PMID 28514442, 33961781]; KIF1A (IntAct/BioGRID) [PMID 28514442, 33961781]; KIF1B (IntAct/BioGRID) [PMID 28514442, 29395067, 33961781]; KIF1C (IntAct/BioGRID) [PMID 28514442, 33961781]; KIF21A (BioGRID) [PMID 35831314]; KIF3A (IntAct/BioGRID) [PMID 27173435, 28514442, 33961781]; KIF3B (IntAct/BioGRID) [PMID 28514442, 33961781]; KIF3C (IntAct/BioGRID) [PMID 28514442, 33961781]; KPNA4 (BioGRID) [PMID 35831314]; KPNB1 (BioGRID) [PMID 35831314]; KRT8 (BioGRID) [PMID 34079125]; KRT83 (BioGRID) [PMID 33961781]; LMAN1 (BioGRID) [PMID 34079125]; LMBR1L (BioGRID) [PMID 31073040]; LRRK2 (IntAct) [PMID 31046837]; MACROH2A1 (BioGRID) [PMID 35831314]; MAP1B (BioGRID) [PMID 35831314]; MAP2K2 (BioGRID) [PMID 33961781]; MAPRE1 (BioGRID) [PMID 35271311]; MARF1 (BioGRID) [PMID 29395067]; METTL1 (BioGRID) [PMID 22863883]; MFN2 (BioGRID) [PMID 32877691]; MMP13 (BioGRID) [PMID 33961781].
KIFBP interacts with MOV10 (BioGRID) [PMID 35831314]; NDE1 (BioGRID) [PMID 33961781]; NIF3L1 (BioGRID) [PMID 22863883]; NPAS1 (BioGRID) [PMID 33961781]; NSUN2 (BioGRID) [PMID 22863883]; NT5C2 (BioGRID) [PMID 35831314]; NTRK1 (BioGRID) [PMID 25921289]; OFD1 (IntAct/BioGRID) [PMID 26638075]; OSGEP (BioGRID) [PMID 22863883]; P2RY6 (IntAct/BioGRID) [PMID 30833792]; PANK4 (BioGRID) [PMID 22863883]; PARP1 (BioGRID) [PMID 34079125]; PFKP (BioGRID) [PMID 35831314]; PLCB3 (BioGRID) [PMID 33961781]; PLD2 (BioGRID) [PMID 35007762]; PLEKHA4 (BioGRID) [PMID 31091453]; PLEKHF1 (IntAct/BioGRID/HPRD) [PMID 16189514]; PNKD (IntAct/BioGRID) [PMID 26186194, 28514442]; POLR1G (BioGRID) [PMID 34079125]; PPP1CA (IntAct/BioGRID) [PMID 26186194, 28514442, 33961781]; PPP1CC (IntAct/BioGRID) [PMID 26186194, 28514442, 30344098, 33961781]; PPP6R3 (BioGRID) [PMID 35831314]; PRKACB (BioGRID) [PMID 22863883]; PRKN (BioGRID) [PMID 35256949]; PRPF8 (BioGRID) [PMID 35831314].
KIFBP interacts with PSMD4 (BioGRID) [PMID 26344197]; PTGES3 (BioGRID) [PMID 33961781, 35271311]; PTP4A3 (IntAct/BioGRID) [PMID 17353931]; PUS7 (BioGRID) [PMID 33961781]; PYM1 (BioGRID) [PMID 33961781]; QRSL1 (BioGRID) [PMID 33961781]; RANGAP1 (BioGRID) [PMID 22863883]; RECQL4 (BioGRID) [PMID 29229926]; RFXANK (BioGRID) [PMID 33961781]; RGR (IntAct/BioGRID/HPRD) [PMID 16189514]; RPL11 (BioGRID) [PMID 35831314]; RRM2 (BioGRID) [PMID 26186194]; RTF2 (BioGRID) [PMID 33961781]; SAP18 (IntAct/BioGRID) [PMID 17353931]; SAV1 (IntAct/BioGRID) [PMID 24255178]; SEPTIN10 (BioGRID) [PMID 34079125]; SH3GL1 (BioGRID) [PMID 22863883]; SH3GLB1 (BioGRID) [PMID 22863883]; SIN3A (BioGRID) [PMID 35831314]; SLK (BioGRID) [PMID 33961781]; SMARCB1 (IntAct) [PMID 30108113]; SNRNP200 (BioGRID) [PMID 35831314]; SNW1 (IntAct/BioGRID) [PMID 20467437]; SNX33 (BioGRID) [PMID 33961781]; SNX9 (BioGRID) [PMID 35271311].
KIFBP interacts with STARD9 (IntAct/BioGRID) [PMID 28514442]; STAU1 (BioGRID) [PMID 30948266]; STK25 (BioGRID) [PMID 33961781]; STX12 (BioGRID) [PMID 35271311]; TERF1 (IntAct/BioGRID) [PMID 21044950]; THRAP3 (BioGRID) [PMID 35831314]; TIGD4 (IntAct/BioGRID) [PMID 26186194, 28514442, 33961781]; TIPARP (BioGRID) [PMID 35439318]; TNPO1 (BioGRID) [PMID 35831314]; TOP2A (BioGRID) [PMID 35271311]; TP53RK (BioGRID) [PMID 22863883]; TPRKB (BioGRID) [PMID 22863883]; TPTE2 (IntAct/BioGRID) [PMID 28514442, 33961781]; TRIM28 (BioGRID) [PMID 29955894]; TRIM67 (BioGRID) [PMID 36215168]; TRPC4AP (BioGRID) [PMID 37689310]; TUBB4B (BioGRID) [PMID 35831314]; U2SURP (BioGRID) [PMID 35831314]; UBR4 (BioGRID) [PMID 35831314]; UBXN6 (BioGRID) [PMID 33961781]; UFM1 (BioGRID) [PMID 22863883]; USP9X (BioGRID) [PMID 35831314]; VCP (BioGRID) [PMID 23383273]; VPS37D (IntAct/BioGRID) [PMID 28514442]; WDR4 (BioGRID) [PMID 22863883].
KIFBP interacts with WDTC1 (BioGRID) [PMID 37689310]; XRCC4 (BioGRID) [PMID 35831314]; ZBTB2 (BioGRID) [PMID 33961781]; ZC3H7A (BioGRID) [PMID 29395067]; ZNF638 (IntAct/BioGRID/HPRD) [PMID 16189514]; ZNF670 (IntAct/BioGRID/HPRD) [PMID 16189514].